monoatomic cation transmembrane transporter activity
Pseudomonas aeruginosa PAO1, Gene Ontology annotations

Enables the transfer of cation from one side of a membrane to the other.

Identifier: GO:0008324
Synonyms: transmembrane cation transporter activity
Parent terms: is a monoatomic ion transmembrane transporter activity
Child terms with annotated genes: monoatomic cation channel activity (14); proton transmembrane transporter activity (75); solute:monoatomic cation symporter activity (23); ATPase-coupled monoatomic cation transmembrane transporter activity (14); metal ion transmembrane transporter activity (60)
Aspect: molecular function
Evidence codes: IEA electronic annotation

Genes annotated directly: enables, IEA (12):
PA0397, kefB, PA3839, trkA, trkH, czcA, PA1057, mgtE, PA1297, PA5518, PA3963, PA5021

Further genes annotated to more specific terms (113):
PA2435, PA2604, PA4334, cyoD, nhaB, cyoA, nuoM, PA3641, PA1873, PA5473, kdpB, PA3538, uraA, atpC, pntB, PA5498, pvcD, ccoP2, cyoC, PA2482, mgtA, PA4431, gltP, PA0809, PA1496,
norB, PA4133, lldP, fliI, ccoO2, nosZ, PA1429, nuoL, PA3851, PA3690, PA2068, PA3660, ccoN2, PA3739, corA, pntAB, PA2252, ndh, PA1055, putP, ccoP1, PA5291, PA0216, PA4430, atpH,
nuoB, znuC, PA0521, pcaT, PA4822, PA3233, nuoN, PA3573, kup, PA5530, nuoG, PA4629, fruA, PA1856, cc4, dctA, kdpC, PA1056, ccoQ1, ccoQ2, gltS, PA1054, PA5248, nuoF, PA1058,
PA1682, atpF, PA4136, ccoO1, nuoA2, atpA, PA1059, coIII, PA2533, PA4358, coxB, PA1549, PA2910, PA1697, nuoJ, atpB, cyoB, kdpF, PA0119, mucK, kdpA, nhaP, atpE, PA1190, PA2135,
atpD, PA3920, PA0846, ccoN1, pntAA, atpG, znuB, PA4467, PA1883, nuoD, cmaX, coxA, PA2042
